# ARHGAP9

Organism: Homo sapiens
Source: Harmonizome dataset NURSA Protein-Protein Interactions
Set type: interacting protein
Association: protein-protein associations by co-occurrence of proteins in complexes recovered using IP-MS
Measurement: protein complex by immuno-precipitation followed by mass spectrometry

Rho GTPase activating protein 9. This gene encodes a member of the Rho-GAP family of GTPase activating proteins. The protein has substantial GAP activity towards several Rho-family GTPases in vitro, converting them to an inactive GDP-bound state. It is implicated in regulating adhesion of hematopoietic cells to the extracellular matrix. Multiple transcript variants encoding different isoforms have been found for this gene. [provided by RefSeq, Jul 2008] (NCBI Entrez Gene Database, 64333)

Genes (1):
- ATP5F1B (ATP synthase F1 subunit beta)

Link: http://www.ncbi.nlm.nih.gov/gene/64333
